Organism: Xenopus tropicalis
Source: Alliance of Genome Resources disease annotations
Evidence codes: IEA electronic annotation

Associated genes (1):
- trim2 (tripartite motif containing 2): implicated via orthology, IEA based on TRIM2 (Hsa)

Disease: Charcot-Marie-Tooth disease type 2R
A Charcot-Marie-Tooth disease type 2 that has material basis in homozygous or compound heterozygous mutation in the TRIM2 gene on chromosome 4q.
Identifier: DOID:0110161
Synonyms: CHARCOT-MARIE-TOOTH DISEASE, AXONAL, AUTOSOMAL RECESSIVE, TYPE 2R; Charcot-Marie-Tooth disease, axonal, type 2R; CHARCOT-MARIE-TOOTH NEUROPATHY, AXONAL, TYPE 2R; Charcot-Marie-Tooth neuropathy, type 2R; CMT2R
Parent terms: is a Charcot-Marie-Tooth disease type 2; is a autosomal recessive disease
